microRNA set: maintenance of epithelial cell apical/basal polarity (GO:0045199)
Species: Homo sapiens
Database: miEAA, GO Annotations indirect mature

microRNAs (180):
hsa-let-7b-5p, hsa-miR-1-3p, hsa-miR-101-3p, hsa-miR-103a-3p, hsa-miR-106b-5p, hsa-miR-107, hsa-miR-1204, hsa-miR-1226-3p, hsa-miR-124-3p, hsa-miR-1247-3p, hsa-miR-1249-5p, hsa-miR-1252-3p, hsa-miR-125b-2-3p, hsa-miR-125b-5p, hsa-miR-127-5p, hsa-miR-1275, hsa-miR-130a-3p, hsa-miR-130b-3p, hsa-miR-1321, hsa-miR-155-5p, hsa-miR-15a-5p, hsa-miR-16-5p, hsa-miR-17-5p, hsa-miR-1827, hsa-miR-1910-3p,
hsa-miR-199a-5p, hsa-miR-19a-3p, hsa-miR-19b-3p, hsa-miR-202-3p, hsa-miR-206, hsa-miR-20a-5p, hsa-miR-20b-5p, hsa-miR-21-5p, hsa-miR-214-3p, hsa-miR-218-5p, hsa-miR-22-3p, hsa-miR-2392, hsa-miR-23a-3p, hsa-miR-23b-3p, hsa-miR-301a-3p, hsa-miR-301b-3p, hsa-miR-302c-5p, hsa-miR-30a-5p, hsa-miR-30b-5p, hsa-miR-30c-5p, hsa-miR-30d-5p, hsa-miR-30e-5p, hsa-miR-3121-3p, hsa-miR-3123, hsa-miR-3143,
hsa-miR-3150b-3p, hsa-miR-3155a, hsa-miR-3155b, hsa-miR-3178, hsa-miR-3182, hsa-miR-3185, hsa-miR-3190-3p, hsa-miR-32-5p, hsa-miR-329-3p, hsa-miR-335-5p, hsa-miR-342-3p, hsa-miR-34a-3p, hsa-miR-3605-5p, hsa-miR-3612, hsa-miR-3617-3p, hsa-miR-3617-5p, hsa-miR-3619-5p, hsa-miR-362-3p, hsa-miR-3646, hsa-miR-3666, hsa-miR-3689d, hsa-miR-374a-5p, hsa-miR-375-3p, hsa-miR-376c-3p, hsa-miR-377-3p,
hsa-miR-3908, hsa-miR-3925-5p, hsa-miR-3929, hsa-miR-3941, hsa-miR-3976, hsa-miR-421, hsa-miR-423-5p, hsa-miR-4276, hsa-miR-4291, hsa-miR-4295, hsa-miR-4426, hsa-miR-4435, hsa-miR-4457, hsa-miR-4478, hsa-miR-4490, hsa-miR-4510, hsa-miR-4525, hsa-miR-4534, hsa-miR-454-3p, hsa-miR-4635, hsa-miR-4647, hsa-miR-4662b, hsa-miR-4665-5p, hsa-miR-4671-3p, hsa-miR-4684-5p,
hsa-miR-4689, hsa-miR-4691-5p, hsa-miR-4698, hsa-miR-4708-3p, hsa-miR-4709-3p, hsa-miR-4723-5p, hsa-miR-4739, hsa-miR-4756-5p, hsa-miR-4774-5p, hsa-miR-4779, hsa-miR-4784, hsa-miR-4786-3p, hsa-miR-4802-5p, hsa-miR-483-3p, hsa-miR-484, hsa-miR-488-5p, hsa-miR-5003-3p, hsa-miR-5007-5p, hsa-miR-5010-5p, hsa-miR-513b-5p, hsa-miR-5190, hsa-miR-519d-3p, hsa-miR-539-5p, hsa-miR-543, hsa-miR-548av-5p,
hsa-miR-548k, hsa-miR-551b-5p, hsa-miR-5582-3p, hsa-miR-5587-3p, hsa-miR-5680, hsa-miR-5698, hsa-miR-597-5p, hsa-miR-603, hsa-miR-6079, hsa-miR-6127, hsa-miR-6129, hsa-miR-613, hsa-miR-6130, hsa-miR-6133, hsa-miR-6134, hsa-miR-615-3p, hsa-miR-625-5p, hsa-miR-641, hsa-miR-646, hsa-miR-650, hsa-miR-6511a-5p, hsa-miR-663b, hsa-miR-665, hsa-miR-671-5p, hsa-miR-6732-5p,
hsa-miR-6747-5p, hsa-miR-6752-5p, hsa-miR-6792-3p, hsa-miR-6797-5p, hsa-miR-6825-5p, hsa-miR-6828-5p, hsa-miR-6840-5p, hsa-miR-6842-5p, hsa-miR-6851-5p, hsa-miR-6858-5p, hsa-miR-6870-5p, hsa-miR-6894-5p, hsa-miR-7106-5p, hsa-miR-7110-5p, hsa-miR-7111-5p, hsa-miR-7160-5p, hsa-miR-7162-3p, hsa-miR-760, hsa-miR-761, hsa-miR-765, hsa-miR-7854-3p, hsa-miR-8054, hsa-miR-8082, hsa-miR-8485, hsa-miR-874-5p,
hsa-miR-877-3p, hsa-miR-922, hsa-miR-92a-3p, hsa-miR-93-5p, hsa-miR-942-5p
